Organism: Pristionchus pacificus
Source: WormBase anatomy annotations

Genes expressed here (1):
- Ppa-hsd-2: WBPaper00061385

Structure: excretory canal
Four processes  (canals) of the excretory canal cell each contain a central collecting lumen which feeds to a central lumenal canal in the cell body;  the central canal forms a specialized membrane to release fluids into the excretory duct.  These five canals form a continuous H-shaped channel which extends almost the full length of the body, generally in contact with the lateral hypodermis and the pseudocoelom.
Identifier: WBbt:0005775
Parent terms: is a extracellular component; part of excretory cell
